Organism: Mus musculus
Source: Mouse Genome Informatics, Mammalian Phenotype annotations of single-gene genotypes

Genes whose perturbation gives this phenotype (19):
- hipr: hipr/hipr PMID:22948668
- Ppp1r9b (protein phosphatase 1, regulatory subunit 9B): Ppp1r9b<tm1Jfe>/Ppp1r9b<tm1Jfe> PMID:16600521
- Nacc1 (nucleus accumbens associated 1, BEN and BTB (POZ) domain containing): Nacc1<tm1Jabl>/Nacc1<tm1Jabl> PMID:17945361
- Cyfip2 (cytoplasmic FMR1 interacting protein 2): Cyfip2<M1N>/Cyfip2<tm1a(EUCOMM)Wtsi> PMID:24357318
- Clock (clock circadian regulator): Clock<m1Jt>/Clock<m1Jt> PMID:15967985
- Dlg4 (discs large MAGUK scaffold protein 4): Dlg4<tm2.1Grnt>/Dlg4<tm2.1Grnt> PMID:14980210
- Slc17a8 (solute carrier family 17 (sodium-dependent inorganic phosphate cotransporter), member 8): Slc17a8<tm1Selm>/Slc17a8<tm1Selm> PMID:18278042
- Grk6 (G protein-coupled receptor kinase 6): Grk6<tm1.1Mca>/Grk6<tm1.1Mca> PMID:12718862; Grk6<tm1.1Mca>/Grk6<+> PMID:12718862
- Gnaz (guanine nucleotide binding protein, alpha z subunit): Gnaz<tm1Lfb>/Gnaz<tm1Lfb> PMID:10954748
- Per2 (period circadian clock 2): Per2<tm1Brd>/Per2<tm1Brd> PMID:12084940
- Homer1 (homer scaffolding protein 1): Homer1<tm1Mhd>/Homer1<tm1Mhd> PMID:15294147
- Homer2 (homer scaffolding protein 2): Homer2<tm1Mhd>/Homer2<tm1Mhd> PMID:15294147
- Adgrl3 (adhesion G protein-coupled receptor L3): Adgrl3<Gt(S17-5H1)Sor>/Adgrl3<Gt(S17-5H1)Sor> PMID:22575564
- Ppp1r9a (protein phosphatase 1, regulatory subunit 9A): Ppp1r9a<tm1Pggd>/Ppp1r9a<tm1Pggd> PMID:16600521
- Oprm1 (opioid receptor, mu 1): Oprm1<tm1Loh>/Oprm1<tm1Loh> PMID:12781916
- Slc6a2 (solute carrier family 6 (neurotransmitter transporter, noradrenalin), member 2): Slc6a2<tm1Mca>/Slc6a2<tm1Mca> PMID:10769386
- Ppp1r1b (protein phosphatase 1, regulatory inhibitor subunit 1B): Ppp1r1b<tm1Aaf>/Ppp1r1b<tm1Aaf> PMID:10103106
- Drd4 (dopamine receptor D4): Drd4<tm1Dkg>/Drd4<tm1Dkg> PMID:9323127
- Lmo4 (LIM domain only 4): Lmo4<Gt(RRO142)Byg>/Lmo4<+> PMID:20618444

Phenotype: enhanced behavioral response to cocaine
increased sensitivity to cocaine resulting in a behavioral response, such as induced hyperactivity or stereotypic behavior, or decreased dosage threshold for the appearance of the behavioral response
Identifier: MP:0009754
Synonyms: enhanced behavioural response to cocaine
Parent terms: is a enhanced behavioral response to addictive substance; is a abnormal behavioral response to cocaine
